Compound: PD084813
Species: Homo sapiens
Database: Probes & Drugs

Targets (4):
- TEK (TEK receptor tyrosine kinase): biochemical pActivity 5.08
- KDR (kinase insert domain receptor): biochemical pActivity 9.35
- AURKA (aurora kinase A): biochemical pActivity 5.08
- MET (MET proto-oncogene, receptor tyrosine kinase): biochemical pActivity 4.7
